# cellular response to retinoic acid (GO:0071300)

Organism: Gallus gallus
Source: miEAA, GO Annotations indirect mature

microRNAs (1):
gga-miR-221-3p
